Organism: Homo sapiens
Source: Harmonizome dataset Rummagene Transcription Factor Associations 2026
Set type: transcription factor
Association: gene-transcription factor associations from automated text-mining of biomedical literature
Measurement: association by text-mining

Genes (156):
GRAMD1B KLF12 PEX5L SLC35F4 COBL SGCD CPNE9 TMCC3 TMEM108 SYT1 CDH6 BACH2 NCALD NDST3 HS3ST5 SORCS2 PKNOX2 PHACTR3 PIP5K1B DNER FMN1 COL5A2 ZFPM2 ZNF804A SAMD4A
STAC C8orf34 DGKH OXR1 BRINP2 VSNL1 FAT3 NRXN3 EPHA5 FAM184A PRMT8 VAV3 GRM5 MSI2 ITM2C IL1RAP RBMS3 CABP1 KCTD16 RUNX1T1 PDZD2 NTM PRKG1 STC1 NRP1
ELMO1 TMEFF2 NETO1 UNC80 GABRG3 DAB1 ARHGAP24 PCDH9 TNR ZBTB20 PAX2 DLGAP2 SPHKAP IQSEC3 FRMPD3 CSMD2 PLEKHA7 DACH1 NTNG1 TACR1 MAN1A1 CACNA2D3 HS6ST3 ADAMTS17 OSBPL6
RIMS2 GPC5 SLC6A1 NCOA1 MRAS SLC24A2 PPP2R2B CLMP SH3RF3 MGLL PTPRK NWD2 DSCAML1 RREB1 HECTD1 PEAK1 DPF3 EPB41L2 PLCB1 ARPP21 CTTNBP2 SYT9 ANK1 BAZ2B EPHB1
LUC7L2 SLCO3A1 KCNAB1 ABLIM1 SATB1 RCAN1 ATP2B1 DLGAP1 TRPM3 CNTNAP2 GAD2 ACACA NLGN1 SEZ6L PLCXD3 TMEM132D KCNH8 ADARB2 SNTG1 PPM1E NEGR1 THSD7A CAP2 GRB10 GDA
OSBPL10 PCBP3 TSPAN5 PREX2 GPR137B GPR158 NXPH1 COL11A1 PCSK2 FBN2 HDAC9 ZMAT4 KCNH5 DCC SPOCK1 COLGALT2 TSHZ2 RBMS1 PHIP RAP1GDS1 TMEM132C AJAP1 FRMD5 NELL2 LAMA3
UNC13C KIRREL3 NYAP2 SMARCA2 ALK TCERG1L

Gene set: PMC11801220-NIHMS2038999-supplement-14.xlsx-Exc-SKOR2-gene_SKOR2
Study: PMC11801220
